Gene list: Lung V2 (HLCA)-ann Level 4-Non Classical Monocytes
Species: Homo sapiens
Database: Enrichr library Azimuth 2023
Set type: marker genes of a cell type
Resource: https://azimuth.hubmapconsortium.org/

Genes (9):
- CORO1A (coronin 1A)
- AIF1 (allograft inflammatory factor 1)
- CTSS (cathepsin S)
- FCN1 (ficolin 1)
- COTL1 (coactosin like F-actin binding protein 1)
- LST1 (leukocyte specific transcript 1)
- FCER1G (Fc epsilon receptor Ig)
- FCGR3A (Fc gamma receptor IIIa)
- LAPTM5 (lysosomal protein transmembrane 5)
